Organism: Xenopus tropicalis
Source: Gene Ontology annotations
Aspect: biological process
Evidence codes: IBA biological aspect of ancestor

Genes annotated directly (1):
- sh3bgrl (SH3 domain binding glutamate-rich protein like): involved in, IBA

GO term: positive regulation of cytoplasmic translational initiation
Any process that activates or increases the frequency, rate or extent of cytoplasmic translational initiation.
Identifier: GO:1904690
Synonyms: up regulation of cytoplasmic translational initiation; up-regulation of cytoplasmic translational initiation; upregulation of cytoplasmic translational initiation
Parent terms: is a positive regulation of translational initiation; is a regulation of cytoplasmic translational initiation
Regulates: positively regulates cytoplasmic translational initiation
